ATP-dependent protein-DNA complex displacement activity
Candida albicans SC5314, Gene Ontology annotations

An activity that displaces proteins or protein complexes from DNA, sometimes in a 'wire stripping' fashion, driven by ATP hydrolysis.

Identifier: GO:0061995
Parent terms: is a ATP-dependent protein-DNA unloader activity
Aspect: molecular function
Evidence codes: IEA electronic annotation

Genes annotated directly (2):
- CAALFM_C400460CA (translocase): enables, IEA
- PIF1 (DNA helicase): enables, IEA
